Organism: Rattus norvegicus
Source: Rat Genome Database disease ontology annotations
Evidence codes: ISO sequence orthology

Genes annotated directly (4):
- Apoa1 (apolipoprotein A1): ISO PMID:22659101
- Clcn5 (Cl-/H+ antiporter 5): ISO from ClinVar
- Tlr2 (toll-like receptor 2): ISO PMID:22194975
- Tlr4 (toll-like receptor 4): ISO PMID:22194975

Disease: Acute Tubulointerstitial Nephritis
Identifier: DOID:9007389
Parent terms: is a interstitial nephritis
